MP_SHORT_OUTER_HAIR_CELL_STEREOCILIA
Mus musculus, MSigDB 2026.2.Mm, Mammalian Phenotype Ontology

reduced length of the nonmotile, actin-filled specialized microvilli (stereocilia) which are normally arrayed on cochlear outer hair cells

Exact source: MP:0004531

Members (5):
Actb, Myo15a, Ptprq, Rdx, Whrn
